Organism: Caenorhabditis elegans
Source: WormBase anatomy annotations

Genes expressed here (5):
- blmp-1 (B lymphocyte-induced maturation protein 1 homolog): WBPaper00061934
- dre-1 (F-box domain-containing protein;F-box protein dre-1): WBPaper00042061
- exc-9 (Cysteine-rich protein 1): WBPaper00031650
- mir-57 (ncRNA): WBPaper00037133
- nhr-65 (Nuclear hormone receptor family member nhr-65): WBPaper00029055

Further genes annotated to more specific terms (4):
eff-1, H10E21.1, pal-1, tlp-1

Structure: tail spike
An acellular thin cuticle whip formed at the very end of the tail during embryogenesis.
Identifier: WBbt:0006979
Parent terms: is a extracellular component; part of tail
Child terms with annotated genes: spike precursor right (4); spike precursor left (4)
